Gene list: TG(15:0/18:1(9Z)/20:3n6)
Species: Homo sapiens
Database: Harmonizome dataset HMDB Metabolites of Enzymes
Link: http://www.hmdb.ca/metabolites/HMDB43267
Set type: metabolite
Association: protein-metabolite associations by manual literature curation
Measurement: association by literature curation

Genes (34):
APOA1, APOA4, APOA5, APOB, APOC3, APOE, CD36, CEL, CES1, CETP, CPT1A, CPT1B, CPT2, DGAT1, DGAT2, LIPA, LIPC, LIPE, LIPF, LIPG, LPL, MGLL, MOGAT1, MOGAT2, MOGAT3,
MTTP, P4HB, PLB1, PNLIP, PNLIPRP1, PNLIPRP2, PNPLA3, PNPLA4, SLC27A1
